Organism: Homo sapiens
Source: ChEA3, Enrichr query co-occurrence library
Content: the 300 genes that most often appear with the factor in gene lists submitted for enrichment analysis

Co-occurring genes (298):
NCOA3, BHLHE40, DDR2, HOOK2, PXDN, STAT1, STAT3, TRAF3, JUN, IRF1, EGR1, CDKN1A, CD44, ANXA2, FOS, CEBPB, NFKB1, TXNIP, VIM, SMAD3, CTDSP2, POLR1G, NFKBIA, MYC, LGALS3,
PKN1, ITM2C, NDRG1, B2M, CCND1, AHNAK, ZFP36L1, BCL6, AURKB, KLF6, MYH9, FN1, ICAM1, LMNA, TGFBI, PRNP, JUNB, GRN, ETS1, PDPK1, TNFRSF1A, ANXA1, TGFB1, LGALS1, RUNX1,
TGFBR2, COL1A1, S100A6, DNPEP, DUSP6, BCL3, S100A10, TAGLN2, CD9, GSN, DUSP12, HSPB1, IFITM3, STAT5A, MVP, STAT2, PRKCSH, ARHGDIB, ATF3, ZFP36, HOOK1, C1D, RARA, CAV1, MTCH1,
ACTB, CEBPD, PTPN6, ACTN1, CSTB, TGM2, SGK1, S100A4, FLNA, DDIT4, ITGB2, KLF4, MYD88, DPYSL2, CAPG, PKM, PLEC, ARPC1B, CFLAR, VEGFA, TINAGL1, IRF7, LGALS3BP, ZFP36L2, CTSB,
FLNB, THBS1, HMOX1, EFNA2, TOX4, CD74, ITGA5, EGFR, FANCA, PIK3R1, SDC4, S100A11, NR3C1, LRIG1, CAPN2, HHAT, ABCA1, MYOF, GADD45B, CXCL10, TNFAIP3, MLF2, FTH1, BTG2, CXCR4,
ID2, CCND3, DLEC1, NFE2L2, IRF9, ID3, SQSTM1, LYN, LDHA, ADGRE5, PRKCD, GNPDA1, HIF1A, RELA, CCN2, SERPINH1, TIMP1, TAPBP, NOTCH1, CTSS, PTP4A3, CTSD, FOSL2, SLC38A1, CELSR1,
MCL1, XBP1P1, LITAF, MSN, JAK1, CCND2, NFKB2, AKT1, FOXO3, ITGA6, EMP3, CNN2, MYO1E, SLC2A1, MAPK3, IER3, BIRC3, IQGAP1, CTSC, C3, TNFRSF1B, CD82, CLU, ANXA5, SOCS3,
CTSH, BTG1, UBC, STAT5B, GBP2, ALDOA, TUBA1A, ETS2, SREBF1, CTSZ, LASP1, SEC14L2, IL6ST, PLPPR3, TSC22D3, LAPTM5, JUP, JUND, TCIRG1, ISG15, FASN, LY6E, IFITM2, TNFAIP2, SPARC,
COTL1, PTGS2, PLAUR, ADM, FXYD5, CLIC1, ITGB1, TSC22D1, IFIT2, MMP14, PSMB8, RAC2, IGFBP4, TIMP3, RHOC, RGS2, ANXA4, EMP1, TPM1, CD68, AHR, AXL, RRAS, MKNK2, NCOR2,
EPAS1, SLC3A2, NIBAN1, HSPA8, PFKFB3, CTNNB1, RXRA, TIMP2, LONP1, TGIF1, ID1, CASP8, CEBPA, APP, ANXA11, DHRS3, TCF7L2, STING1, EPRS1, MRTFA, ALDH2, IRF2, IRF8, CSRP1, BST2,
ALCAM, IFIT3, HSPG2, GNAI2, YWHAZ, CYBA, NIBAN2, IFITM1, SRC, SERPINB8, LDLR, BCL2L1, VCL, UCP2, FCGRT, IFI35, NAB2, IFNGR1, PFN1, CITED2, APOE, CALR, COL5A1, PABPC1, TPP1,
SERPINE1, SYK, GATD3, CTSA, SLC1A5, PTPRF, MMP2, NRP1, CD63, VDR, CIRBP, NOTCH2, SHC1, ARID5B, GDF15, TNS1, MAF, ENO1, SLC16A3, SP1, CD55, CSF1, PARP14

Transcription factor: STAT6 (signal transducer and activator of transcription 6)
